# autosomal dominant nonsyndromic deafness

Organism: Homo sapiens
Source: Alliance of Genome Resources disease annotations
Evidence codes: IAGP association of genotype and phenotype; IEA electronic annotation

A nonsyndromic deafness characterized by an autosomal dominant inheritance mode.

Associated genes (5):
- ATP11A (ATPase phospholipid transporting 11A): implicated, IAGP
- DSPP (dentin sialophosphoprotein): implicated, IAGP PMID:11175790; IAGP
- ESPN (espin): implicated, IAGP
- GRHL2 (grainyhead like transcription factor 2): implicated via orthology, IEA based on grhl2b (Dre)
- TRRAP (transformation/transcription domain associated protein): implicated via orthology, IEA based on trrap (Dre)

Further genes annotated to more specific terms (68):
PLS1, THOC1, HOMER2, MYO6, DIAPH1, MCM2, OSBPL2, COCH, USP48, WFS1, CCDC50, NLRP3, REST, MYO7A, TNC, SLC17A8, GJB2, TECTA, PTPRQ, CRYM, MAP1B, SIX1, MYO3A, ATP2B2, CEACAM16,
COL11A1, SLC12A2, KITLG, ACTA1, COL11A2, ACTB, ATOH1, ACTC1, GREB1L, KCNQ4, PDE1C, EPHA10, TBC1D24, MYH14, ACTG1, SCD5, RIPOR2, LMX1A, DMXL2, ACTL7A, ABCC1, POTEKP, DIAPH2, DIABLO, POU4F3,
ACTBL2, GJB6, TMEM43, MIR96, ELMOD3, TRPV4, GSDME, SLC44A4, CD164, MYH9, DIAPH3, TMC1, ACTG2, GJB3, ACTA2, PI4KB, P2RX2, EYA4

Identifier: DOID:0050564
Synonyms: autosomal dominant deafness; AUTOSOMAL DOMINANT NONSYNDROMIC HEARING IMPAIRMENT; AUTOSOMAL DOMINANT NONSYNDROMIC HEARING LOSS; AUTOSOMAL DOMINANT NON-SYNDROMIC SENSORINEURAL DEAFNESS TYPE DFNA
Parent terms: is a nonsyndromic deafness; is a autosomal dominant disease; is a sensorineural hearing loss
Child terms with annotated genes: autosomal dominant auditory neuropathy 1 (3); autosomal dominant nonsyndromic deafness 37 (1); autosomal dominant nonsyndromic deafness 80 (1); autosomal dominant nonsyndromic deafness 82 (1); autosomal dominant nonsyndromic deafness 84 (1); autosomal dominant nonsyndromic deafness 85 (1); autosomal dominant nonsyndromic deafness 87 (1); autosomal dominant nonsyndromic deafness 90 (1); autosomal dominant nonsyndromic deafness 81 (1); autosomal dominant nonsyndromic deafness 83 (1); autosomal dominant nonsyndromic deafness 86 (1); autosomal dominant nonsyndromic deafness 88 (1); autosomal dominant nonsyndromic deafness 89 (1); autosomal dominant nonsyndromic deafness 71 (1); autosomal dominant nonsyndromic deafness 72 (1); autosomal dominant nonsyndromic deafness 73 (1); autosomal dominant nonsyndromic deafness 34 (1); autosomal dominant nonsyndromic deafness 1 (1); autosomal dominant nonsyndromic deafness 10 (1); autosomal dominant nonsyndromic deafness 11 (1); autosomal dominant nonsyndromic deafness 12 (1); autosomal dominant nonsyndromic deafness 13 (1); autosomal dominant nonsyndromic deafness 15 (1); autosomal dominant nonsyndromic deafness 17 (1); autosomal dominant nonsyndromic deafness 20 (9); autosomal dominant nonsyndromic deafness 21 (1); autosomal dominant nonsyndromic deafness 22 (1); autosomal dominant nonsyndromic deafness 23 (1); autosomal dominant nonsyndromic deafness 25 (2); autosomal dominant nonsyndromic deafness 27 (1); autosomal dominant nonsyndromic deafness 28 (1); autosomal dominant nonsyndromic deafness 2A (2); autosomal dominant nonsyndromic deafness 2B (1); autosomal dominant nonsyndromic deafness 36 (1); autosomal dominant nonsyndromic deafness 3A (1); autosomal dominant nonsyndromic deafness 3B (1); autosomal dominant nonsyndromic deafness 40 (1); autosomal dominant nonsyndromic deafness 41 (1); autosomal dominant nonsyndromic deafness 44 (1); autosomal dominant nonsyndromic deafness 4A (2); autosomal dominant nonsyndromic deafness 4B (1); autosomal dominant nonsyndromic deafness 5 (1); autosomal dominant nonsyndromic deafness 50 (1); autosomal dominant nonsyndromic deafness 56 (1); autosomal dominant nonsyndromic deafness 6 (1); autosomal dominant nonsyndromic deafness 64 (1); autosomal dominant nonsyndromic deafness 65 (1); autosomal dominant nonsyndromic deafness 66 (1); autosomal dominant nonsyndromic deafness 67 (1); autosomal dominant nonsyndromic deafness 68 (1); autosomal dominant nonsyndromic deafness 69 (1); autosomal dominant nonsyndromic deafness 7 (1); autosomal dominant nonsyndromic deafness 70 (1); autosomal dominant nonsyndromic deafness 9 (1); autosomal dominant nonsyndromic deafness 78 (1); autosomal dominant nonsyndromic deafness 79 (1); autosomal dominant nonsyndromic deafness 74 (1); autosomal dominant nonsyndromic deafness 75 (1); autosomal dominant nonsyndromic deafness 76 (1); autosomal dominant nonsyndromic deafness 77 (1)
